Gene set: Decreased Concentration
Species: Homo sapiens
Database: Enrichr library DisGeNET
Set type: genes associated with a disease
Resource: https://www.disgenet.org

Genes (22):
TAC1, CD14, ALB, IL4I1, SERPINA3, NFE2L2, GABPA, CST3, AIP, PRH2, DCC, HPRT1, CUL3, CST6, CST5, TTR, IL10, LPAR1, SLC6A3, IFNG, AHSG, TNFRSF11B
